Relations of Homo sapiens KRTAP3-2 in curated interaction databases, through Pathway Commons

KRTAP3-2 interacts with ADAM12 (IntAct/BioGRID) [PMID 32296183]; ADAMTSL3 (IntAct/BioGRID) [PMID 32296183]; AQP1 (IntAct/BioGRID) [PMID 32296183]; ARFGAP1 (IntAct/BioGRID) [PMID 25416956]; ATG9A (IntAct/BioGRID) [PMID 32296183]; C5orf60 (IntAct/BioGRID) [PMID 25416956]; CATSPER1 (IntAct/BioGRID) [PMID 32296183]; CCDC28A-AS1 (BioGRID) [PMID 32296183]; CELF5 (IntAct/BioGRID) [PMID 32296183]; CERK (IntAct/BioGRID) [PMID 32296183]; CNNM3 (IntAct/BioGRID) [PMID 25416956, 32296183]; COL8A1 (IntAct/BioGRID) [PMID 32296183]; CREB5 (IntAct/BioGRID) [PMID 25416956, 31515488, 32296183]; DHRS1 (IntAct/BioGRID) [PMID 25416956]; DUSP10 (IntAct/BioGRID) [PMID 32296183]; EFEMP2 (IntAct/BioGRID) [PMID 32296183]; ESR2 (IntAct) [PMID 25604459]; FOXD2 (IntAct/BioGRID) [PMID 32296183]; FRS3 (IntAct/BioGRID) [PMID 32296183]; GAD1 (BioGRID) [PMID 26871637]; GARIN6 (IntAct/BioGRID) [PMID 32296183]; GATA1 (IntAct/BioGRID) [PMID 25910212]; GFAP (BioGRID) [PMID 33961781]; GUCD1 (IntAct/BioGRID) [PMID 32296183]; HOXA1 (IntAct/BioGRID) [PMID 25416956, 31515488].
KRTAP3-2 interacts with HOXB9 (IntAct/BioGRID) [PMID 32296183]; HYAL2 (IntAct/BioGRID) [PMID 25416956]; HYPK (BioGRID) [PMID 32296183]; ITGB5 (IntAct/BioGRID) [PMID 32296183]; KIF25-AS1 (IntAct/BioGRID) [PMID 25416956]; KPRP (IntAct/BioGRID) [PMID 32296183]; KRTAP10-1 (BioGRID) [PMID 25416956, 32296183]; KRTAP10-5 (IntAct/BioGRID) [PMID 25416956, 32296183]; KRTAP10-8 (IntAct/BioGRID) [PMID 32296183]; KRTAP12-1 (IntAct/BioGRID) [PMID 32296183]; KRTAP12-2 (IntAct/BioGRID) [PMID 25416956]; KRTAP13-3 (IntAct/BioGRID) [PMID 32296183]; KRTAP15-1 (IntAct/BioGRID) [PMID 32296183]; KRTAP26-1 (IntAct/BioGRID) [PMID 25416956]; KRTAP4-12 (IntAct/BioGRID/HPRD) [PMID 16189514]; KRTAP4-4 (IntAct/BioGRID) [PMID 32296183]; KRTAP9-2 (IntAct/BioGRID) [PMID 25416956]; KRTAP9-3 (IntAct/BioGRID) [PMID 32296183]; LASP1 (IntAct/BioGRID) [PMID 32296183]; LCE1A (IntAct/BioGRID) [PMID 32296183]; LCE1B (IntAct/BioGRID) [PMID 25416956, 29892012, 31515488, 32296183]; LCE1F (IntAct/BioGRID) [PMID 32296183]; LCE2A (IntAct/BioGRID) [PMID 25416956]; LCE3A (IntAct/BioGRID) [PMID 32296183]; LCE3C (IntAct/BioGRID) [PMID 25416956, 32296183].
KRTAP3-2 interacts with LCE3D (IntAct/BioGRID) [PMID 32296183]; LCE3E (IntAct/BioGRID) [PMID 25416956]; LCE4A (IntAct/BioGRID) [PMID 25416956, 32296183]; MAN2B2 (IntAct/BioGRID) [PMID 32296183]; MAPKBP1 (IntAct/BioGRID) [PMID 25416956]; MCM2 (BioGRID) [PMID 25963833]; NR1D2 (IntAct/BioGRID) [PMID 32296183]; NTM (IntAct/BioGRID) [PMID 25416956, 31515488]; NUFIP2 (IntAct/BioGRID) [PMID 25416956, 32296183]; OLIG3 (IntAct/BioGRID) [PMID 32296183]; OTX1 (IntAct/BioGRID) [PMID 25416956, 31515488, 32296183]; PCSK5 (IntAct/BioGRID) [PMID 32296183]; PLSCR3 (IntAct/BioGRID) [PMID 32296183]; PMVK (BioGRID) [PMID 35271311]; POGZ (IntAct/BioGRID) [PMID 32296183]; POU4F2 (IntAct/BioGRID) [PMID 32296183]; PRR34 (IntAct/BioGRID) [PMID 32296183]; R3HDM2 (IntAct/BioGRID) [PMID 25416956]; SAXO4 (IntAct/BioGRID) [PMID 32296183]; SLC13A5 (IntAct/BioGRID) [PMID 32296183]; SMARCC1 (IntAct/BioGRID) [PMID 32296183]; SPRY1 (IntAct/BioGRID) [PMID 32296183]; TBC1D16 (BioGRID) [PMID 25416956]; TRIM42 (IntAct/BioGRID) [PMID 25416956]; TRIP13 (IntAct/BioGRID/HPRD) [PMID 16189514].
KRTAP3-2 interacts with VASN (IntAct/BioGRID) [PMID 32296183]; YIPF3 (IntAct/BioGRID) [PMID 25416956, 31515488, 32296183]; ZIC1 (IntAct/BioGRID) [PMID 32296183]; ZIM2 (IntAct/BioGRID) [PMID 32296183].